Disease: Holt-Oram syndrome
Species: Homo sapiens
Database: Orphanet rare diseases and associated genes
Description: A genetic syndrome with limb reduction defects characterized by skeletal abnormalities of the upper limbs and mild-to-severe congenital cardiac defects.
Identifier: ORPHA:392
Parent terms: is a Genetic cardiac rhythm disease; is a Rare syndrome with cardiac malformations; is a Heart-hand syndrome; is a Syndrome with limb reduction defects; is a Multiple congenital anomalies/dysmorphic syndrome without intellectual disability; is a Genetic syndrome with limb reduction defects; is a Genetic multiple congenital anomalies/dysmorphic syndrome without intellectual disability

Associated genes (1):
- TBX5 (T-box transcription factor 5): disease-causing germline mutation(s), PMID:20301290
